Organism: Homo sapiens
Source: Harmonizome dataset CORUM Protein Complexes
Set type: protein complex
Association: protein-protein complex associations from curated complexes
Measurement: association by literature curation

Genes (11):
MED17, MED13, ESR1, MED14, MED24, TRRAP, MED16, KAT2A, MED12, MED23, MED1

Gene set: TFTC-type histone acetyl transferase complex
Link: http://mips.helmholtz-muenchen.de/genre/proj/corum/complexdetails.html?id=441
